GO Biological Process GeneRIF
Organism: Danio rerio
Source: FishEnrichr
Each entry lists genes linked to the term through PubMed papers that mention both.

lepa, akt2, stk11, lepb, lepr (cellular glucose homeostasis (GO:0001678))
pth4, panx1a, entpd1, entpd5a, enpp1, slc34a2a (cellular phosphate ion homeostasis (GO:0030643))
atp1a1a.5, pth1a, gcm2, ap1b1, atp1a1a.2, cldnb, atp1a1a.1 (cellular potassium ion homeostasis (GO:0030007))
crebbp, sim1a, avp, nr3c1, myh11a, otpb (cellular response to L-arginine (GO:1903577))
tp53, gja10b, gja9b, il1b, gja9a (cellular response to UV (GO:0034644))
cat, sod1, ripk2, nod2, hmox1a (cellular response to antibiotic (GO:0071236))
crebbp, mapk1, mapk3, nr4a2b, nr4a3, igf3, adgrg6, camk1db (cellular response to cAMP (GO:0071320))
klf2a, trpv4, trpv1, cacna1aa, cacna1ab, pkd2 (cellular response to calcium ion (GO:0071277))
cxcl8b.1, snai1b, cxcr2, cxcl12a (cellular response to chemokine (GO:1990869))
gbx2, tp53, smyd1a, prdx1, hsp90aa1.2, hdac6 (cellular response to heat (GO:0034605))
dre-let-7b, crhb, foxo3a, nr3c1, vhl, hif1aa (cellular response to hypoxia (GO:0071456))
tp53, tefa, tlr20.2, tirap, lingo1b, lrrc39, cacna1ab (cellular response to leucine (GO:0071233))
kiss1, vegfaa, il1b, nptx2a, gcgra, gcgrb, hcrt (cellular response to light stimulus (GO:0071482))
cat, sod1, nfe2l2a, prdx1, hdac6, hmox1a (cellular response to reactive oxygen species (GO:0034614))
cyp26a1, opn1lw1, notch1a, opn1lw2, mecom (cellular response to vitamin A (GO:0071299))
sema4d, wnt2, cntn2, wnt2bb, ndrg4 (central canal development (GO:0061524))
npvf, kiss1, tgfb1a, kcnk10a, hcrt, gnrh3 (central nervous system maturation (GO:0021626))
fbl, rfng, sgca, hey1, notch3, rac3b (central nervous system morphogenesis (GO:0021551))
mbpa, tgfb1a, actr10, gle1, rtn4b (central nervous system myelin formation (GO:0032289))
vegfaa, krit1, ptenb, hif1ab, epas1b, ptena (central nervous system vasculogenesis (GO:0022009))
ccsapb, cep72, prickle1b, cep290, irag2, fignl1 (centrosome localization (GO:0051642))
192346, ntrk1, ntf3, ntrk3a, ntrk2b (cerebellar Purkinje cell layer development (GO:0021680))
192346, cdh2, tp53, klf8, met (cerebellar granule cell differentiation (GO:0021707))
armc9, gli, brd2a, tnpo2a, cntn1b, rnf152 (cerebellum formation (GO:0021588))
met, gbx1, brd2a, tp53, prune2, klf8, gbx2 (cerebellum morphogenesis (GO:0021587))
apela, vdra, mmp2, mmp9, gbp4, hoxc9a, cyp27b1, cxcl8a (chemokine production (GO:0032602))
clcn2a, slc4a3, clcn2b, 192346, axin1, axin2, slc12a10.2, clcn2c (chloride transport (GO:0006821))
cav1, slco1d1, amfra, naxe, nr1h3 (cholesterol transport (GO:0030301))
hdac1, mecp2, mkks, smarcc1a, chd5 (chromatin remodeling (GO:0006338))
myod1, kdm2aa, mkxa, rnf2, rest (chromatin silencing (GO:0006342))
100148709, ube4b, ncapd2, top2b, ncaph, top2a (chromosome condensation (GO:0030261))
mkks, smarcc1a, rfng, sgca, rac3b (chromosome organization (GO:0051276))
gmnc, asic2, tapt1b, cc2d2a, rab8a (cilium movement involved in cell motility (GO:0060294))
lamb1a, nherf1a, cfap53, cc2d2a, rab8a, tmem67 (cilium organization (GO:0044782))
dlst, coasy, nr1h3, nags, pank2, zdhhc15b (coenzyme A biosynthetic process (GO:0015937))
col12a1a, vim, ctnnb1, otol1a, col12a1b (collagen catabolic process (GO:0030574))
col12a1a, vim, ctnnb1, otol1a, col12a1b (collagen metabolic process (GO:0032963))
vangl2, sim1a, robo3, scrib, fzd3a, robo2, arnt2 (commissural neuron differentiation in spinal cord (GO:0021528))
efnb2b, ephb4b, wars2, pard3ab (contact inhibition (GO:0060242))
pou5f3, ptprub, esrra, ror2, lbx2, wnt11 (convergent extension involved in gastrulation (GO:0060027))
